inner cell mass cell proliferation
Sus scrofa, Gene Ontology annotations

The proliferation of cells in the inner cell mass.

Identifier: GO:0001833
Parent terms: is a cell population proliferation; part of blastocyst growth
Aspect: biological process
Evidence codes: IEA electronic annotation

Genes annotated directly (1):
- ZPR1 (ZPR1 zinc finger): involved in, IEA
